Organism: Homo sapiens
Source: miEAA, GO Annotations indirect mature

microRNAs (21):
hsa-let-7c-5p, hsa-miR-1208, hsa-miR-1304-3p, hsa-miR-141-5p, hsa-miR-155-5p, hsa-miR-203a-5p, hsa-miR-3170, hsa-miR-4318, hsa-miR-4691-5p, hsa-miR-5193, hsa-miR-5572, hsa-miR-660-3p, hsa-miR-6737-5p, hsa-miR-6749-3p, hsa-miR-6760-3p, hsa-miR-6792-3p, hsa-miR-6812-5p, hsa-miR-6819-5p, hsa-miR-6855-5p, hsa-miR-92a-1-5p, hsa-miR-98-5p

microRNA set: regulation of retinoic acid receptor signaling pathway (GO:0048385)
